Transcription factor: MSANTD4 (Myb/SANT DNA binding domain containing 4 with coiled-coils)
Species: Homo sapiens
Database: ChEA3 tissue library, circulatory
Content: genes co-expressed with the factor in samples of this tissue

Co-expressed genes (300):
TVP23B, PARG, TRUB1, RPGRIP1L, TBC1D23, HBS1L, SLC30A9, SAR1A, NEDD1, UGGT2, PANX1, BBS7, AP4E1, ADAMTS6, ARFIP1, LMAN1, PGM3, NOC3L, ADAM9, RAB3GAP1, XPOT, RP11-366M4.11, MAP3K7, SEC23A, VPS41,
SCFD1, LRRC49, ATAD1, FAP, IFT57, ANKIB1, CEP120, STAM2, AC090094.1, USO1, DARS1, JRKL, SNX14, SLC39A6, SUCLA2, APLF, ZNF616, COPB2, HPS3, RPS6KC1, HLTF, FAM114A2, CLDN12, TWF1, ZSCAN23,
IMPACT, ZNF343, RP11-611O2.3, BBS10, ASAH2B, ITGAV, SCAMP1, RNGTT, RGPD8, P4HA1, MINDY3, TRIQK, GOPC, ZCCHC9, LARS1, PTPN11, FAM114A1, RASSF8, IBTK, UFL1, LCA5, MAP2K4, DPP4, ELMOD2, RABGGTB,
TMX3, FIP1L1, RNF14, IFT88, MYH15, SCRN3, PRPF18, DCPH1, ZNF25, TRAPPC11, RAB23, FRS2, MOSPD1, MAPK6, ZSCAN29, SEL1L, RNF6, RARS1, MED23, GNAI3, ZNF841, WDR35, PRKAA1, STXBP5, AC026348.1,
AL109923.1, EFR3A, IARS1, TRPC1, BTAF1, ZNF761, SLC4A7, IFT70A, PIGK, LACC1, DYNC2H1, SOCS6, HDAC8, HSD11B1, DCUN1D4, RIOK2, DDR2, MAP4K3, EDEM3, IFT38, RP11-113D6.10, DDX50, NARS1, CCNT1, CDK14,
TIMMDC1, PDHX, MFN1, EEF1B2P3, ZMPSTE24, HEATR5A, PLRG1, GOLGA5, BBOF1, BLZF1, MTIF2, DCAF13P3, FGF7, TASP1, ACBD3, PIBF1, PRKCI, PRICKLE2, ABCD3, ARFGAP3, RMDN2, RARS2, RAB18, GFPT1, DCAF13,
SERINC1, FSBP, SLC30A5, PIGN, CHMP5, SLC25A46, TRMT11, ASAH2, UBA3, UFM1, SKIC3, PIGCP1, HSPA13, RAB3GAP2, TREML2, C3orf38, GPHRB, RNF170, NR3C1, TTC8, AP3B1, TRIM23, SLC39A10, ZNF112, RP11-65B7.2,
LPAR1, DNAJC25, EPRS1, ARHGAP12, SPIN3, ZNF594, IFT80, DCAF6, GOLT1B, TMEM117, SRBD1, ADAMTS3, FER1L6, ZBTB6, C10orf53, COG6, ASCC3, ZNF484, MME, GIN1, OTUD6B, TMEM39A, ANKRD13C, TMEM184C, IFT74,
WDR44, TRIM2, HCFC2, GNAI1, STX2, ZNF252P, ZNF229, ZBTB38, SHLD2, FRMD6, ACSL3, NSFP1, GIGYF2, TP53BP1, NPR3, LIMA1, OPA1, KRCC1, RYK, ARL1, ETAA1, DNAI3, URI1, GORAB, CALU,
AZIN1, BIVM-ERCC5, SPTLC1, SRP54, ATP11C, WDFY1, SETD7, AASDH, ENOX1, ZCCHC4, SERAC1, RPRD1A, TLK2, TMEM263, CDKL4, ZNF221, CCPG1, ATP2C1, LRRC17, BMI1, MIA3, PTGFR, DSE, ARL14EP, AL022397.1,
FST, UGP2, RP11-432B6.3, ZFYVE9, TMCO1, EMC2, BLTP3B, GBE1, SIX4, TIGD2, NEK7, ANKMY2, UBA6, TIMM8AP1, ZMAT4, COL5A2, FKTN, RNF20, ITGB1, ELP2, AGGF1, LMBRD2, ALDH8A1, CCDC136, IL36RN,
RP11-170N16.2, LNPK, ZNF322, WDR89, PSD3, INTS13, TUT7, ABCA1, ATG5, SPAM1, UBE2Q2, ADD3, LRRC15, SATB2, KLHL9, ATP13A3, HEPH, ZMYND11, ZBED11, HLCS, EBAG9, WDR3, RMP64, ITGB1P1, SS18
